Set: PMC3577904-pone.0056590.s007.xls-Affected genes-Table S3 Significantly Affected Genes In MHC-CELF Hearts CEBPD
Species: Homo sapiens
Database: Enrichr library Rummagene transcription factors
Study: PMC3577904
Set type: gene sets mined from supplementary tables of open-access papers
Resource: https://rummagene.com/

Genes (67):
ENO2, RCAN1, NPPB, SCX, PPP1R1A, ID1, KLHL40, SNAI3, TNNT1, CEP70, XIRP2, MYOM2, CKB, ABRA, SYNPO2L, TMEM82, ANO10, FHL2, SLN, NMRK2, LRTM1, TPM2, DUSP26, HAMP, CASQ1,
RAB15, KCND2, CRIP2, FOS, FBP2, CES3, MYL1, PDLIM1, SLC22A1, MOV10L1, NQO1, SPSB4, TNFRSF12A, GDF15, LAMB3, KCNV2, MYBPHL, PPIL1, CORIN, PLN, HOPX, SCGB1C2, CCN2, ACTA1, MSRB1,
SCGB1C1, TTLL1, FHL1, WHRN, RBFOX1, P3H2, BDH1, MYL7, ABHD1, SYPL2, IFT81, DKK3, EGR1, RYR2, COL8A1, TIMP1, SPON2
